# gga-miR-6567-3p

Organism: Gallus gallus
Source: miRDB v6.0
Method: targets predicted by MirTarget, scored from 50 to 100; a score above 80 is most likely real

Predicted targets, score 80 to 90 (5):
DDC, PROCA1, TENM3, TP53INP2, UBLCP1

Predicted targets, score 90 to 100 (3):
- CBP7E1 (corneous beta protein family 7 subfamily E member 1)
- CCNJ (cyclin J)
- NES (nestin)

Transcript models since retired from RefSeq, score 80 or more (5):
XM_001234538 XM_004935144 XM_015289593 XM_015289594 XM_015292118
